microRNA set: inositol-1,3,4,5-tetrakisphosphate 3-phosphatase activity (GO:0051717)
Species: Mus musculus
Database: miEAA, GO Annotations indirect mature

microRNAs (37):
- mmu-miR-466q
- mmu-miR-335-3p
- mmu-miR-369-3p
- mmu-miR-19b-3p
- mmu-miR-374b-5p
- mmu-miR-19a-3p
- mmu-miR-26a-5p
- mmu-miR-205-5p
- mmu-miR-214-3p
- mmu-miR-344e-3p
- mmu-miR-20a-5p
- mmu-miR-669m-5p
- mmu-miR-499-5p
- mmu-miR-365-3p
- mmu-miR-216a-5p
- mmu-miR-152-3p
- mmu-miR-217-5p
- mmu-miR-17-5p
- mmu-miR-466m-5p
- mmu-miR-23a-5p
- mmu-miR-466f-5p
- mmu-miR-494-3p
- mmu-miR-26b-5p
- mmu-miR-301a-3p
- mmu-miR-486a-5p
- mmu-miR-410-3p
- mmu-miR-144-3p
- mmu-miR-568
- mmu-miR-3473a
- mmu-miR-466h-5p
- mmu-miR-18a-5p
- mmu-miR-696
- mmu-miR-344d-3p
- mmu-miR-21a-5p
- mmu-miR-466j
- mmu-miR-687
- mmu-miR-148a-3p
